microRNA set: GO0010613 positive regulation of cardiac muscle hypertrophy
Species: Homo sapiens
Database: miEAA, miRWalk GO mature

microRNAs (27):
hsa-let-7a-5p, hsa-let-7b-5p, hsa-miR-1-3p, hsa-miR-122-5p, hsa-miR-124-3p, hsa-miR-130b-5p, hsa-miR-155-5p, hsa-miR-17-3p, hsa-miR-192-5p, hsa-miR-193b-3p, hsa-miR-199a-5p, hsa-miR-20a-3p, hsa-miR-21-5p, hsa-miR-215-5p, hsa-miR-24-2-5p, hsa-miR-26b-5p, hsa-miR-27a-3p, hsa-miR-331-3p, hsa-miR-335-5p, hsa-miR-375-3p, hsa-miR-484, hsa-miR-503-5p, hsa-miR-505-3p, hsa-miR-590-3p, hsa-miR-615-3p,
hsa-miR-7-5p, hsa-miR-92a-3p
